# hindlimb digit dermis

Organism: Mus musculus
Source: Alliance of Genome Resources curated wild-type expression
Aspect: anatomical structure

Genes expressed here (1):
- Col1a1 (collagen, type I, alpha 1): (TS22, RNA in situ) PMID:8785585

Further genes annotated to more specific terms (1):
- Pde8b (phosphodiesterase 8B)

Identifier: EMAPA:32943
Parent terms: is a digit dermis; part of foot dermis; part of hindlimb digit skin
Child terms with annotated genes: hindlimb digit 1 dermis (1); hindlimb digit 2 dermis (1); hindlimb digit 4 dermis (1); hindlimb digit 5 dermis (1)
